# INTESTINAL EPITHELIAL CELL

Organism: Homo sapiens
Source: Enrichr library ARCHS4 Tissues
Set type: genes most highly and specifically expressed in a cell line or tissue across uniformly processed public RNA-seq samples
Resource: http://amp.pharm.mssm.edu/archs4

Genes (2314):
NECTIN2, HOMER3, CRYZP1, CYCSP34, ETNK2, LRP5, KRT87P, TBX2, SLC27A4, STPG3, ADAMTS7P3, ECEL1P2, SLC25A6P5, CROT, PTGER1, NPPA, RASL11A, PPM1AP1, PCDHGB7, MRC2, FGFRL1, LRRC43, SOD3, RNF186, VSTM5,
SLC6A6, SCARA3, GGT4P, PCDHGA9, MTX1LP, ZDHHC1, CBLN2, NRTN, SIX1, HSPD1P10, ENG, NRG1, ITGAV, HIRA, IL17D, COL4A1, ANKDD1B, ZC3HAV1L, SLC36A1, GPR20, ANO7, SLC35G6, MYH1, MME, PIGCP1,
OR2S2, DAG1, LRRC73, ULBP3, ALPK2, MCAM, PLAT, KRT18P18, MYADML2, HSD17B14, CORO6, VWA2, LRIT3, FAM86GP, BMF, TRIM62, FAM114A1, IL31, EFNA2, HSFX1, NAB2, LYPD6, SNX18P26, TWIST2, MGAT3,
LGALS1, FCF1P2, PEAR1, SEC14L2, EFS, SACK1G, ACAP3, HKDC1, INAFM1, CCDC188, AURKC, TRIM16, MTMR11, SPON2, ITGA2, ZNF503, WNT4, CGB7, FANK1, DLX2, MRPL40P1, TRIM32, UMODL1, SACK1E, JOSD2,
CD177, NDUFB4P8, STBD1, ANKRD2, ITGB6, TMIE, PROC, EXTL1, SUPT4H1P1, GRHL3, RAB23, RNF208, SPMIP10, MPZL1, SLC9A3P3, LSMEM1, ZNF703, LTK, TMEM158, CTRB1, COCH, S100A13, TPM1, KARS1P2, TDH,
ADGRB2, HTR1B, ZNF768, ANO1, TNFSF9, GBX2, RHOC, TG, RPUSD1, E2F7, ZNF804A, SSH3, OR10Y1P, PLPP4, OTUB2, ENTPD7, PHLDA2, RDH10, EHD3, SHC1, PWP2, AKT1S1, KRT18P63, NAT14, ZDHHC5,
TBC1D16, PCDHGB1, TGM2, CEL, RP9P, DNASE1L2, GNA11, CDC34, SLC7A5P1, FDXR, MGARP, FIBIN, DCDC2B, CCN3, HAPLN1, CHST3, CEP55, CD248, PHB1P12, CSPG4P11, TRMT61A, NTN3, AMZ1, PRR16, CSNK1G2P1,
KRT18P34, CTNNA1P1, TMEM82, HMGN1P2, ZNF560, LOXL4, ST3GAL1P1, ATP4B, CALD1, ATE1OSP, PRADC1, B4GALT2, IER3, CAV2, FILIP1L, TCHH, OXTR, CYP27B1, TXNP6, HHAT, GPC4, ZNF132, HSPB6, FBXO10, CYP2AB1P,
TMPPE, FAM53A, PRPS1P2, ZBTB7B, LRP1, SLC39A7, GHSR, STEAP3, TIGD2, PTGFR, DUX4L37, CANT1, DDX11L5, EPHA2, CRIM1, LRP3, INO80B-WBP1, UBE2M, PROB1, WNT16, AKAP3, ACTG2, FIBCD1, C1QTNF9B, HELZ2,
UACA, TEK, SMAD7, TPRN, EPB41L1, SLC2A10, KIAA1549L, ADAT3, PLXNA1, ARRDC4, TSSK1A, CRLF1, CCNP, SH3BP4, PSG1, ART5, H2AB1, LRRC66, SRGAP2D, PTPRF, RPA4, POU1F1, NHLRC4, TRAF4, ADAM33,
CBARP, PWWP2B, ADAMTS7, NQO1, HES5, CAPN5, VWA5A, FGF17, KCNS3, CAVIN4, CNOT6LP1, EPS8L1, SEPTIN10, TEKT4, SNPH, SENP3, SH3TC2, HS1BP3, WDR38, SPSB1, SLC35A2, TENT5B, IL17B, CA8, TMEM185B,
KLHL2P1, PI4K2A, SDCBP2, TMEM184B, FBXL19, FGF22, ESPNL, DCBLD2, GPC1, CD276, OMP, VN1R107P, RNF128, MSANTD3, SMIM10, SMURF1, SMOX, L1CAM, VPS37C, NEXN, LGALS3BP, TUBB3, SRPX, SNTA1, GATA6,
AHNAK2, PLCH2, FOXF2, CCDC78, ACTL7B, GPR37, COL18A1, FZD7, SLC25A18, SSC5D, ZNF697, MSLN, KRT80, ZNF792, SLC5A11, KLK14, HOXD3, COX6CP13, RTEL1-TNFRSF6B, STC2, CLEC18B, CSPG4, ALG1L6P, PLEK2, EYA4,
IGF2, ZNF35, DGAT2L7P, AMOTL2, WNT5A, PHKA1P1, RRH, CLTCL1, ZNF512B, FDPSP4, EVA1B, SLC25A52, MSL3B, BCL9L, GSDME, GFER, CCDC154, VPS37D, SLC17A5, CTU2, RBPMS, EFCAB9, RTP3, FZD8, TCP11,
MYH9, CRACR2B, CTXN1, SUGCT, ITGB1BP2, HMGN1P18, CMTM1, RNF39, LMNTD2, OTOP3, PTPRH, CCDC74B, ADAMTS14, TSPY5P, GLP2R, LINC00431, CNTN3, PYCR1, CAVIN3, PDLIM7, CNTF, BCL2L2, AMPD1, FAM3C2P, SPRED2,
RILP, TEX11, FAM171A1, RAB44, OXCT2, RASD2, TRAM2, OR7E12P, LBX2, WFIKKN2, TMEM54, PXN, CDCP1, FOXD4L5, RHOQP1, CAPNS2, PKDREJ, KRT18P52, TEAD3, PALLD, ZNF598, RTL3, SLC16A13, CEP170B, PHETA2,
HHIPL2, SAMD11, IGFBP3, ADORA2B, THSD4, PPP2R5B, ZNF534, IMPG1, RAI1, FSTL1, LRRC59, HGF, ERICH4, GOLGA2P8, SLC6A8, COL1A1, CCDC166, CYTH3, MEAK7, KRT20, ANKRD61, OVCA2, TGFBI, NEK6, ZBTB12BP,
SH3RF1, TPM2, MLNR, SLC38A12, TMEM89, PTP4A2P1, GPRC6A, LMAN1L, HOXB3, ZNF112, RAB35, ZNF628, RHBDL1, PSG6, PLCB4, ANKRD1, KRT8P12, C1GALT1P1, KCTD17, SNRPCP9, MYH8, FOXD1, TCEA1P4, HMGA1P3, F2RL2,
UNC13B, ACHE, PRSS23, DHCR7, PROS1, CBX8, ME1, CCDC3, SPCS2P3, PADI1, SLC26A1, NKAPL, LPAR1, MYH2, PAPSS2, POFUT2, LRRC15, PEA15, TSSK6, FAM171A2, TGIF2P1, GDPD3, CTBP2P8, EXT1, TBX18,
SLC20A2, AOC2, ZNF319, VPS18, STARD13, RPL23AP81, FZD2, NKD2, TMEM129, BOK, HTR7, SEC16B, NCR3LG1, ITPKA, PDLIM1, GAPDHP33, GFRA1, SIX4, HOXB6, GYG2, MTND4P15, SMAD6, TMEM63B, DKK1, SLC38A8,
OR2T8, TEX22, NRADDP, CILP2, RRS1, HMGN1P3, SGCG, KIRREL1, CARM1, NR1D1, LOXL1, EDIL3, AVEN, FAM25EP, DOLK, DOK7, GDF6, PROSER2, HOXD9, IL9RP3, TWF1, MARK3P3, PLEKHG7, SYTL5, DNMBP,
OVGP1, ELMO3, MTCYBP28, FOXD4, CDCA4P4, NID2, MMP2, BRI3P1, CLCF1, LRFN4, DVL1, SLC25A1P5, SH3RF3, UBE2HP1, CHRM2, ALOX12P1, TYRO3P, BAMBI, PLXNB2, PFN1P6, EPHB2, SPSB2, ADAMTS12, LOX, PSG10P,
SNX33, ZNRF2P1, GDF9, XIRP1, CAPN9, RAB43P1, CCN2, CTSK, ANGPTL2, CPZ, BNIP3P5, CST1, MTCO2P16, IER5L, SIX5, MYLKP1, KMT5AP1, VSIG10L, GRK1, ARHGAP23, CXCL11, IQSEC2, RAB43, MXRA8, ARID3C,
C8G, CAMK2N1, ZBTB45P2, CYP2S1, SNX8, SLC39A13, SLC45A3, MMP3, EPS8L2, TXNRD1, EIF4A1P1, MRGPRX3, FAM86C1P, HAPLN3, MMP15, WFIKKN1, DIRC3, APP, NPAS1, IGBP1P4, OSTN, ECE1, UGT1A8, MYLK, MGLL,
CAP2, AFAP1L1, ADCY10, CBLL2, HOXB2, FBN2, ACVRL1, IGFBP7, IGFBP6, TOP3BP1, IL17REL, ASCL3, SHC2, GDF15, GPR176, SERTAD4, QRFP, MXRA5Y, FAM86HP, TOR1B, PXDN, LTBP2, LURAP1L, GPR39, KITLG,
SLC25A36P1, LRCOL1, NOMO3, RPS2P32, SPATA25, ULBP1, HSD17B1P1, IP6K3, LRRC37A15P, SLCO2A1, JDP2, DOHH, RPS12P31, MBLAC1, GARIN5B, A3GALT2, FNDC7, SLC35E1P1, CYS1, LRRC37A13P, JCAD, FHOD3, TPRG1L, FAM218A, FOXD4L3,
PHLDA3, CTAGE1, COL7A1, PYY2, PADI3, TMEM51, EBAG9P1, LCT, SEMA4G, PFN4, BTBD10P1, BMS1P11, LCE2A, RGS11, TNFRSF10B, SLC4A11, PRSS35, ACER2, C2CD2, PNPLA7, INPP1, SPTBN5, SRXN1, ARF4P2, KRT18P67,
MC1R, ITGB1, AKR7A2P1, HSPG2, S100A2, MYO1H, TAX1BP3, MAFIP, DCHS1, AXDND1, SPRED1, MMP23B, LYPD1, H3P4, SPATA18, RXFP4, FNDC8, PGAP6, ZBTB45, GPER1, PITX1, TMEM190, CD163L1, SH3BP5L, TICAM1,
AGRN, PDE1C, ETHE1, LAP3P2, RPL7L1P5, POPDC3, TOB2P1, TNS3, HOXD4, LIF, CYP1A1, INSYN2A, VPS25P1, MICOS10-NBL1, RAET1G, ZNF214, SEMA3B, HOXA1, UBQLN4P1, GOLGA6L3P, KRT16, VEGFC, VCL, LZTS2, OSGIN1,
SERPINH1, EPHA5, LRRIQ4, POGLUT2, ADAMTS19, MEX3D, BDKRB1, PRR22, VHLL, SLC12A4, TENM3, SMTN, CD151, TRIM54, ABCD1, ZNF285BP, COLEC10, PLPPR2, PLAC8L1, BMP8A, TTC4P1, HPX, CLCNKA, APLN, CAPN2,
GFRA4, FOXA1, AMIGO2, SYPL2, COL5A2, DIP2C, NHERF2, ATAD3A, PCDHGA4, GPR45, KRT18, GPAA1P1, TRIB3, MAFG, PXDC1, RPL24P8, CTHRC1, DUSP4, ABTB2, IL36R, ZDHHC8, BMP4, LTBP1, S100A16, MET,
FOXO3B, RPS15AP36, FAM167B, KCTD4, CYSRT1, MAP1A, KRT8P46, IDUA, CACNA2D1, AMIGO3, FGF1, FGF2, JUP, NPB, SLC39A2, CACNA1H, AEN, CDR2L, GEM, CBX4, SEMA7A, DLX1, CHRM4, TEAD2, SLC25A47,
CLPTM1, CDC25A, GLRB, LRATD1, RFX8, FOXL2, GPRC5D, HOXB7, NUAK1, ACVR1, ESM1, ZNF239, ISG15, PCYT2, PDGFB, ZNF653, RNF103-CHMP3, CCN4, SPOCD1, SLC10A5, BAAT, AP1S1, THAP10, PDE5A, GTF2IP23,
TCF3P1, SH2D4A, CLTB, SLC35C1, GNRH2, P4HA2, COL1A2, IL6, ITGA3, DKK2, SAMD14, MED28P1, FTCD, SRRM3, FBXW11P1, PSCA, YAP1P1, BMP2, BAG3, RIN1, PTPRU, HMGA1P1, NCLN, TAF7L, TGFB1I1,
UAP1L1, PGAM1P7, AKR1E2, NCS1, MARK2P17, ABCG8, CLDN24, CLDN18, REP15, PCDH1, MTATP8P2, STC1, ETV2, RPL39P18, COL6A2, MAB21L2, CSNK2A3, UBE2D3P3, TMEM200A, TRPV2, PCBP2P1, TRBV12-4, PP2D1, KIAA1755, SMCO3,
ADAMTS3, CSDC2, NID1, HCN2, SHISA4, KLHL10, ABCC4, CDC42EP5, CIMAP1C, GGN, HRAS, ZSWIM5P2, HOXB4, ABCB1, OSBPL7, PDF, NES, ADAMTS7P1, MMP1, EDN1, TM6SF2, SUSD5, ASPH, AJUBA, EPHX4,
TMEM200C, OR2K2, OACYLP, PROZ, MYBL1, SPATC1L, TBC1D3P5, CTAG2, PRCD, SLC35F3, GOLGA2P10, HOXD8, S100A5, MFGE8, ABCG2, PCDHGA7, ZSCAN23, RND3, AJAP1, GMEB2, CD274, ADGRG6, TMEM238, IRS1, SHB,
GIPC1, CSPG4P13, CBS, DCAF13P3, STYK1, ZNF229, FBLN5, KRT18P6, CHAC1, ADIG, C1QTNF2, DEPDC1, HK2P1, SAMD9, PPAN-P2RY11, CCDC87, ANO2, TMEM115, ACTN4, PTPRR, AADAT, SLC45A2, MXRA5, CLDN23, GULP1,
IHH, LMNA, QRICH2, TMEM255B, GNG13, RETSAT, TRARG1, ZNF454, PDGFC, RAG1, PLK2, URAHP, CASKIN2, OVCH1, ALK, HNRNPA1P49, MICB, ATP2C2, EPHX3, P3H2, GPR68, CCDC116, RBAK-RBAKDN, TMPRSS6, RBM22P5,
CCNE1, PANX1, LAMB1, SNX18P12, MVP, PGAM5P1, ZNF416, DMRTA1, RNF6, LSM12P1, NEO1, ARSL, KBTBD11-OT1, OVOL1, ZSCAN12P1, COL4A2, MYLK2, RGMB, GADD45A, SESN2, PDIA3P2, TTLL11, LYPD6B, TNRC18P3, RAB38,
MYO1E, ANTXR1, ITPRIPL2, CHRNA10, RCC2P7, KIF20A, MYOF, BNIP3P4, LARP6, HS3ST3A1, IL12A, INF2, C11orf16, FBLIM1, AMH, SLC49A3, MAPK11, TUBB6, BICD1P1, LAMB2, CATSPER3, MARCHF4, SH2D5, IFNWP19, MT2A,
ZMYND19, SAPCD2P3, CGB5, BRSK1, DNASE1L1, BFSP1, ENPP7P4, C1GALT1C1L, DUSP10, TCAF1P1, HOXB5, ADAMTSL5, CDC42EP2, CALU, NSG1, SLFNL1, IL11, NTF4, PUDPP2, MT1XP1, RPS6KA4, PDCD1LG2, MADCAM1, YKT6, WFDC1,
P3H3, SLC28A3, RXFP3, SHISA3, TIGD3, DUX4L51, UCN2, THBS1, ABCC6P2, OR1L8, INMT-MINDY4, ZNRF2P2, FAM90A1, IFNA5, GNB3, TBC1D29P, CEP295NL, PTPRK, TIMP3, FAM86JP, ARSJ, S100A3, IRF2BP1, RAPSN, RRBP1,
ARC, TVP23C-CDRT4, SPRY4, MGAT4B, ISL2, IGFBP5, GAPDHS, GARIN4, CST4, FAM50B, CABLES1, TLCD3A, HUS1B, IMPA1P1, SULT6B1, PSG4, SQSTM1, WWC2, ZNF408, CPED1, TBX3, BTBD8, VAX2, PCDHGA11, COX6B1P5,
ZAR1, PPP1R3C, TRPM5, AKR1B10, RPS3AP2, NUDT8, GLTPD2, LY6K, TP53INP2, RPL23AP64, PFKP, TMEM171, CLDN1, MARK2P8, CATSPERQ, OIT3, CCDC17, SEMA3F, OR7E14P, MT1P3, KRT18P37, FAT1, PRXL2B, SLC16A3, MLPH,
KRT8P33, IL31RA, PLEKHN1, ZBTB12, EIF3KP1, ADM5, TGFBR2, PHB1P6, PRR5L, PBK, ZNF833P, ALOXE3, KIFC3, CDC42EP1, LRRC75B, TMPRSS9, ISY1-RAB43, ASAP2, EEF1A1P39, RAB11FIP5, PNLDC1, FKBP10, TMEM200B, MYEOV, ANLN,
ZXDA, PVR, FAHD2P1, HSD3BP5, GPR17, FAM177B, LRRN4, SPOCK1, FAM186B, DKK4, PYROXD2, CCDC68, WBP1LP2, LRP4, MSH4, SH3D19, ACTL10, SLC6A2, TUFT1, HK2, OPN3, FYCO1, KLHL17, KIF25, OR2W3,
CAVIN1, CORT, PCSK4, MMP11, FER1L6, HNRNPUL2-BSCL2, KRT18P31, TP53I3, HIC1, BCL2L2-PABPN1, PLA2G2F, WDR88, VAT1, DHFRP1, PTPN21, RASA3, PCDHA7, H2BP6, SERPINC1, PERP, ARHGAP24, ARVCF, CYP2F2P, KRT7, SMCO2,
RASGRF1, EID3, TBKBP1, FOXC1, FBRS, FBXW4P1, OR1B1, UOX, PRR25, NDST1, SDF4, ULBP2, TMEM81, RNF225, SYNM, CYP2C19, TBC1D3F, IFNA20P, PTHLH, ACTN1, SSTR1, KRT8P14, CATSPERT, KIF7, BDKRB2,
TWIST1, TYRP1, GNG12, GREB1L, NPY, CICP13, SLC9A1, SAMD11P1, PRR35, FAM131C, TEAD1, OR1K1, FAM86FP, BMS1P13, PHETA1, SERPINE1, HOXC8, CNOT12, LMO7DN, BDNF, C1QTNF5, MTSS2, ADRA1D, CA9, SERPINE2,
SERPINB7, MYO7B, ACTRT3, ADAMTS5, SLC1A7, MUC12, SLC25A22, GOLM2P1, RPL7AP28, LAYN, H2BP2, F2RL1, CLEC18C, OR10D1P, ADGRG7, HMX3, NKX2-3, G6PD, WASHC2FP, PLOD1, INHBA, RRAD, SCARF2, AQP12A, PKD1L1,
ROM1, CREB3L1, CALB2, SPDYE12, GBP3, OSMR, RASGRF2, OR5B2, MIR1199, ALX3, NXPH4, SPATA2L, HMGN1P28, SLC4A2, CSPG4P10, ZAR1L, SUSD2, SGIP1, SLC2A4RG, SMIM13, DDN, HASPIN, PLEKHS1, RCN3, STK32B,
SMIM2, ITGA5, SLC7A5, AKR7A3, ZNF444P1, CYP51A1P2, ARHGEF17, RHOBTB1, TRIM3, NFATC4, GARIN1B, HES7, PIGHP1, OR1J2, ZG16B, PLCH1, NLRP9, H2BC20P, TMEM178A, DOK4, KCNU1, EPAS1, NALF1, SAP18P3, PLXNB3,
CKAP4, SEC14L1P1, FSCN2, CFAP184, COL12A1, ZNF316, PSG7, ERF, ITGA6, UPF3AP3, SCOCP1, EPB41L5, TP53I11, ELFN2, TATDN2P3, TLN2, TPBG, GPNMB, MAP3K7CL, DBIL5P, MT1L, BCAR3, MEIS3, ARHGAP6, KLHL29,
ADAM19, SPRN, TBC1D2, MYPN, ACTBL2, KLHL11, CDYL2, TRIM80P, TSPAN12, NTM, HSF2BP, PRPH2, BAIAP2L1, SOX15, UNC5B, BHLHA15, TNFSF18, SYS1-DBNDD2, HSPB8, SEMA5A, ANGPTL4, DUSP14, ANXA10, UFSP1, OR1J4,
BNC1, ZKSCAN8P1, FSIP1, GLT8D2, IFT70A, SH3PXD2A, SLC1A1, MYO1C, DRP2, ZNF469, SERP2, HTRA3, CDKN2B, CYP2D7, TFE3, ISM2, SLC26A6, TMEM102, IFITM10, MYBPHL, ZNF79, PCSK9, SNRPGP15, CDKL4, ENDOG,
TMEM132A, NPPB, FAM187A, RELL1, B4GALNT1, F10, PRICKLE2, DDX11L1, FNDC11, SLC22A1, NKX3-2, PLEC, VDR, PCDHGA3, PARVA, UCP3, PNPLA3, MARK2P6, LONRF3, CDRT15P1, ATP6V0CP3, CENPA, IGDCC4, AHRR, FOXD4L6,
SLC25A1P1, TGM1, SMURF2P1, CT45A11P, ZBTB47, OR1F1, RAB27B, DGKQ, NCKAP5, FOXD4L4, DENND2B, PCDHGB4, RAI14, RET, CKAP2P1, OR5BA1P, TSPAN17, OSBPL5, COL6A3, DAP, TMED6, COP1P1, GLIS2, MRGPRF, SMURF2,
HS3ST5, CSH2, UBALD1, DOCK9, NPY4R2, SLC22A15, MED26, ADAM9, ZFP69B, TMED7-TICAM2, SLC35D2, PPP1R14B, DYRK3, CIMAP1A, CDH16, CYP26B1, MATN3, ITGB5, YY2, ARHGAP10, CTSZ, AIFM2, IL4R, FGD1, KRTAP2-3,
PSMB11, PERM1, SIM2, AVPI1, PITX2, ZNF524, ECM1, RPS20P32, CNNM1, SH3GL1P3, OCRL, FSTL3, CCDC106, NRK, NANOS3, GPR3, LRFN3, ZNF300P1, IKBKGP1, TMEM204, HDAC11, CHSY3, PARS2, RTL1, CNN2P1,
MIA-RAB4B, PSG9, NCEH1, FOXC2, RTN4R, MTCL1, MMP10, METTL15P1, ST6GALNAC4P1, MEIS3P2, FOLR3, RTEL1, SPRY2, C9, MMP17, DHDH, TSPAN9, CCDC102A, IL37, ADGRA2, RPP25, HRCT1, SRPX2, UBA52P8, A4GALT,
RNF25, ERVV-2, SPR, TPSP2, MOXD2P, GH1, CDK15, RPS21P1, FAM106DP, EHD2, CCDC150P1, ZNF805, CTTN, TTYH3, PKD1L3, EVA1A, MTND4P19, MARVELD1, TMEM240, RTL8B, TRIM17, TEAD4, TSLP, PLOD3, MROH6,
MAP6D1, TRPA1, SLC16A6, LIMS2, SNAI2, PTDSS2, NOC2LP1, DUSP8P5, FOXD4L1, LRRC17, SAMD10, CRAT, NPR2, DCAF4L1, FGFBP1, MST1R, VSIG8, BANF1P1, KCNF1, DYNLT4, PCDHGB3, RELB, AK2P2, FAM217A, CIB2,
PPIAP16, RPS20P4, PARD3B, SLC7A11, RSPH6A, RAB41, MGAT5, FAM167A, TNFRSF21, KCNH1, SEPTIN8, GRIN3B, DCBLD1, NBL1, KIF17, TMEM26, RNF151, GPR150, GTF2IP14, MPP3, PALM2AKAP2, MYL9, FTH1P19, SLC1A5, DUSP5P1,
PACSIN3, BANF1P2, KIFC2, B3GNT9, ARHGEF33, LIMS4, LRP11, CITED4, QSOX1, ACTA2, MAFK, MON1A, ZNF137P, KRTAP5-11, RPL39P36, DLL4, DMPK, ASPHD1, UBTD1, SLC6A9, MICAL2, OR7M1P, ARHGAP42, AK5, SMIM3,
HS6ST1P1, GPBAR1, INSC, MAMDC2, PKP3, NT5E, ANKRD34A, ZC3H7B, SYNGR3, PAICSP1, ATP5MF-PTCD1, KLHL25, OTOR, WFS1, FGF18, AADACP1, SLC25A14P1, RNF17, RTL9, CLSTN2, KRTAP1-5, ARHGAP18, RAP2CP1, SPHK1, TCEA1P3,
MNMIP1, HMSD, PLAU, CYP39A1, CT62, INHA, AOX1, VANGL1, RPL4P6, GALNTL6, CEACAMP10, TRAM1L1, XBP1P1, ATOSB, TIGD5, GPX8, DGKI, SCNN1D, MARS2, SHROOM3, ABHD16B, ITGA11, FZD6, LDC1P, ADAM20P1,
CHRNA1, INS-IGF2, KLF5, IZUMO4, KCNMA1, ANO4, ZNF625-ZNF20, SOCS5P4, LIMA1, USP35, PLCD3, COL6A1, FBN1, ARSI, KRTAP5-8, SH3RF2, CD44, GPS2P2, ZNF579, ADCY6, PTK7, EFCAB8, GAPDHP52, LRP10, ITPKC,
WLS, PRSS22, ADO, CTU1, PLOD2, CAV1, PIP5K1C, HMGA1P2, SLC6A10P, FOSL1, CCDC85B, COL17A1, CBLN3, PKN3, SRRM5, RNF182, STS, GTF2IP5, ACTG1P3, GPR151, BBC3, THSD1, SERINC4, NOTUM, ICAM5,
ABCC2, SCRIB, SNX18P13, ARHGAP39, ZNF488, MUC1, PSG8, SLC16A2, MOCS1, FURIN, FOXL1, CLCP2, OR5B12, CHCHD3P2, SLC20A1, ZNF324B, SCN5A, SCAF1, TBPL2, H1-12P, VILL, HYAL2, RAD21L1, TACR1, IGLV5-52,
ATP8B1, CGB3, PLCB3, SERINC2, GARIN1A, H3-7, GJA9, EPHA6, FCRLB, ARSH, SLC25A10, CCNO, TRL-AAG2-3, PCDHGB2, KRT8P3, RBM24, CICP22, HSPB7, FHL2, TSPEAR, H1-9P, BAK1P1, CASP12, SNAI1, MAP3K6,
PUSL1, MMP14, SLC6A13, AURKAP1, WNT5B, GPSM1, UPK2, SLC22A14, EMP1, FZD9, PRRG1, ZNF575, MYOZ2, RIMBP3, ZFP41, CTBP2P7, AQP11, SLC34A3, CARD10, USP32P3, LMOD1, FBXW10B, FOXF1, SLC16A14, PTCHD3P1,
IGFBP4, HADHAP1, ANKRD33, AK3P5, CATSPER1, HMGA2, GKN1, CLDN14, SLC22A13, CCDC74A, SRMS, TOX2, NOMO1, TRPC4, NUDT4B, SACK1C, NIBAN2, NPC1, MSX2, RHOD, SLC67A1-AS, VAT1L, SLC25A31, NFKBIL1, FOXQ1,
WNT9A, SCX, NR2F2, BYSL, CYP2D6, GLIS3, TBCAP3, TSPAN4, VAV2, GHRH, ARF1P2, CCDC71L, CEMIP, CENPB, RTKN, SYDE1, ETF1P3, PCNPP1, IGKV1OR-2, ZNF603P, MSC, PSG3, DSG2, MUC13, NECTIN3,
CPTP, BHLHA9, LUM, CHPF, CCDC183, CUEDC1, HOXB8, ZFYVE28, TMCO2, LMO7, DPYSL4, TMTC1, SIRT6, NLRP10, DNAH5, CHADL, CHMP4BP1, COL13A1, ISCA1P4, TSNAX-DISC1, RARG, SNX7, AQP12B, ARHGAP23P1, HOXC6,
MTFR2, CDK3, ID1, MCTS2, CRACD, LGR5, HSPE1P26, F2R, PFKFB4, TMEM117, COPZ2, ADGRF4, NPW, EVI5L, GSTT2B, PRRX2, PTX4, FJX1, KRT8P41, PYGB, RELN, HES4, ZNF777, PELO, ZNF30,
MYH16, OXCT2P1, KRT8P29, TRBV8-2, PAMR1, MDGA2, KIAA1217, MTATP6P16, RCN1P2, COL16A1, AFAP1L2, SLC2A1, TANC1, PLAAT2, OR11M1P, GRPR, CRIPTOP7, TOR4A, FLNB, ALKAL1, IPO8P1, RPSAP70, ERRFI1, CCND1, SPACA4,
ZBTB45P1, CORO2B, MLF2, FRMD6, CST6, HCG9P5, LOC102723475, MARK2P9, CDC42BPB, HNRNPCP1, ALS2CL, LUZP6, PDGFRB, ZDHHC11, CEACAM18, BMS1P10, CDKN2A, INPP5A, WASH4P, MGAT5B, RSL24D1P6, KCTD5, CPLANE2, KCTD11, VN1R48P,
EIF5AP3, APOBEC3B, ITGA8, FXYD4, ANKRD26P1, CCL26, TRPC7, NACC2, TSSK5P, TMEM97P1, FN1, PITX3, SNAPC4, TLE1P1, PSAPL1, EGFR, TCF21, EMILIN1, GOLGA6A, TLCD1, RAB40AL, METTL27, PCOLCE, PRR7, IGHEP2,
CYP2D8P, ALG1L5P, TRIP10, H2AC25, PCDHGC5, COL5A1, LEMD2, KDELR3, TP53TG5, SLC9A3, AMDHD2, NPFFR2, MUSK, ZSWIM4, TBC1D3E, GALNT18, DRC4, GMNC, ANKRD53, MPC1L, DHX40P1, LOXL2, TBC1D3C, HERC2P7, NHLRC1,
TRIM55, MSLNL, MOXD1, CHL1, OR5C1, RARRES2, GLI2, EPHA8, ZNF668, HOXC9, ELF4, PRDM12, KRT12, FYTTD1P1, MPRIPP1, CYGB, GPR75, TRBV29OR9-2, RPL23AP67, KLC2, DAB2IP, ZNF705A, HSBP1L1, REXO1, TAS1R3,
NRIP3, GJD3, SNX25P1, SLC9A5, TMEM191B, DAPK3, METRNL, SHC3, TGFBR3L, APCDD1L, ENPP7P12, PGAM1P11, H2AC13, GABRR2, ELOCP19, SLC25A15, SLC10A3, DDI2, DACT1, IGF2BP3, PTPRN, KLF16, PIEZO1, HMGA1, UBE2FP1,
SLC25A2, ZNF787, EFNB1, SLC2A12, DDX11L2, TRHDE, KRT18P4, COL11A1, USP43, NAP1L4P1, KRABD1, RALGAPA1P1, H4C10P, CTRB2, TATDN2P2, ATP9A, ASS1P12, ZMAT3, CCN1, ADM, AMHR2, CRHR2, TRIM47, DFFBP1, MTNR1A,
ADGRL4, ZFPM1, FNDC10, ITGB3, HTATSF1P2, ZNHIT2, TAGLN, IGFALS, ETV4, SHBG, MAGEA9B, IFNE, CCDC81, HPS6, INPPL1, DEPDC7, BMP1, MMP20, PRX, PLAUR, MTND1P8, KRT15, BATF2, MNX1, ALG1L9P,
ATP5MC1P4, CICP16, FNDC4, SEPTIN7P3, MYH15, TEKT4P2, OAF, MT1E, XKRX, SLC22A4, PCDHGB5, WDR81, LAMB3, ANTKMT, PAOX, NUTM2E, PCSK6, GJA3, FAM89A, EEF1A2, COL3A1, IRAG1, CDC42P4, MOGS, ZNF48,
TNFRSF12A, TNFRSF11B, BAIAP2L2, DZIP1L, TMEM198, DRD4, CDKN1A, NPAS4, GAS2L1, KLHL38, NR2F6, OR1Q1, HAGHL, FST, SPEF1, RIPOR1, NAGLU, HOXC5, GALR2, DKK3, AP5Z1, LHB, SEMA3A, RNF183, PSG5,
FAM86LP, TMEM253, TIPARP, FERMT1, NPC1L1, BIVM-ERCC5, HOXB1, BCAR1, PIK3R2, RGS20, THAP8, SNRPGP14, GALNT5, TEX29, TSSK1B, LAMA3, NKX2-4, RUSC2, GNL3LP1, TAC3, POM121B, ZNF865, ANGPTL8, NPY4R, KAZALD1,
NTF3, HAND2, TNFRSF10D, CPA4, TMX2P1, PCDHGA2, HSPA12A, RAB3B, CEND1, LAMC1, COL25A1, RNF224, SLC14A1, BMPER, JPH2, NAGS, EDA2R, RRAS, RHBDF1, PRR12, SERPINB8, BOLA2P3, MICALL2, SLITRK6, YAP1,
RFNG, TGFB2, KISS1, GUCA1B, OR1F2P, TMEM191A, FSCN1, FKBP9, PCGF2, ASS1P5, HMOX1, PHLDA1, NR1H4, HOXC4, RPL7L1P12, LINC01556, TICAM2, ZNF205, PCDHGA12, ARHGEF28, DBNDD1, LYPD3, EIF4HP2, METRN, NEK10,
CDH24, ZSCAN20, ZNF106, PCBP4, SERPINH1P1, MOSPD1, SPMAP2L, SLC6A3, LDHAL6B, GPRC5B, COL10A1, SALL1, BZW1P2, KRT8P9, NACC1, TULP2, SYNC, PDLIM4, CYP2T3P, ACSM4, SMPD1, LHX3, KCNG2, PIEZO2, KRTAP4-12,
KIF26B, MAP1LC3A, TTC36, OR1H1P, BTBD16, FOLR1, KPNA7, CDKL2, PPIC, TIGD7, MLN, NKAIN1P1, GAS6, CPNE7, NDOR1, HGFAC, SDC1, SH3GL1P2, ATP8B5P, IMP3P2, ITGA1, GJC2, ADRA2C, C1GALT1P2, EFEMP2,
KRT33B, FAM20C, PCDH18, COX7A1, GIP, PDGFRA, LATS2, PMS2P10, HNRNPA1P30, ANKRD52, SNAPC2, CHPF2, TIMP2, OR2C3, PDPK2P, NUDT4P2, DAP3P2, IPPK, CCDC89, FLNC, CNN1, OPN1SW, ACKR4, H2BC11, ABLIM3,
FAT4, PLA2G12AP1, CNIH3, IL17C, STX1A, TM4SF1, MEIS3P1, SLC52A2, VASN, TFAP2C, PKD1P1, BAK1P2, OR7E47P, PPP1R3G
